Term: ICD10:M0
Species: Homo sapiens
Database: DISEASES (Jensen lab), knowledge channel; confidence from 1 to 5

Genes annotated directly (3):
- SAA1 (serum amyloid A1): confidence 4, AmyCo
- SAA2 (serum amyloid A2): confidence 4, AmyCo
- TTR (transthyretin): confidence 3, AmyCo

Genes annotated directly: confidence 5, MedlinePlus (28):
TNF, PTPN22, RUNX1, FAS, UBE2L3, ZFP36L1, HLA-DPB1, SLC11A1, TYK2, HLA-B, HLA-DQA1, HLA-DQB1, CCN6, IL2RA, IL6, HLA-G, HLA-DRB1, MIF, STAT4, CD247, ANKRD55, LACC1, HLA-A, TRAF1, IL2RB,
TNFAIP3, PTPN2, CTLA4
